Organism: Homo sapiens
Source: Harmonizome dataset GO Molecular Function Annotations 2025
Set type: molecular function
Association: gene-molecular function associations from curated gene annotations
Measurement: association by literature curation

Genes (7):
- PLPP1 (phospholipid phosphatase 1)
- PLPP2 (phospholipid phosphatase 2)
- PLPP3 (phospholipid phosphatase 3)
- PLPP6 (phospholipid phosphatase 6)
- PLPP7 (phospholipid phosphatase 7 (inactive))
- SGPP1 (sphingosine-1-phosphate phosphatase 1)
- SGPP2 (sphingosine-1-phosphate phosphatase 2)

Gene set: sphingosine-1-phosphate phosphatase activity
Catalysis of the reaction: sphingosine 1-phosphate + H2O = sphingosine + phosphate. (Gene Ontology, GO_0042392)
Link: http://amigo.geneontology.org/amigo/term/GO:0042392
